U4/U6 x U5 tri-snRNP complex (GO:0046540)
Caenorhabditis elegans, WormEnrichr library GO Cellular Component 2018

Set type: genes annotated to a Gene Ontology cellular component

Genes (17):
prp-3, snu-13, prp-18, lsm-5, gut-2, snu-23, snr-2, prp-4, snu-66, dib-1, snr-6, lsm-8, lsm-6, lsm-3, snr-4, snrp-200, prp-6
